# migraine

Organism: Homo sapiens
Source: Harmonizome dataset HPO Gene-Disease Associations
Set type: phenotype
Association: gene-phenotype associations by mapping disease genes to disease phenotypes
Measurement: association by data aggregation

A brain disease that is characterized by moderate to severe headaches, nausea, extreme sensitivity to light and sound and intense unilaterial throbbing or pulsing. (Human Disease Ontology, DOID_6364)

Genes (105):
ACVRL1, ADA2, ADRA2B, AIP, AMACR, APP, ATP1A2, C4A, CACNA1A, CNTN2, COL3A1, COL4A1, CTLA4, EDNRA, ENG, EPOR, ERF, FGFR2, FGFR3, GATA1, GATA2, GCDH, GDF2, HLA-B, HLA-DPB1,
IL10, IL12B, IL12RB2, IL23R, JAK2, KCNQ2, KCNQ3, KIT, LPIN2, LRP5, MEFV, MLH1, MLX, MPL, MSH2, MSH6, MT-CO1, MT-CO2, MT-CO3, MT-ND1, MT-ND4, MT-ND5, MT-ND6, MT-TF, MT-TH,
MT-TL1, MT-TQ, MT-TS1, MT-TS2, MT-TW, MVK, MYD88, NDP, NF2, NLRP3, NOD2, NOTCH2, NOTCH3, PDGFB, PDGFRB, PEX11B, PGK1, PMS2, POLG, PRRT2, PRTN3, PTEN, PTPN22, RASA1, RPL11,
RPL15, RPL26, RPL35A, RPL5, RPS10, RPS17, RPS19, RPS24, RPS26, RPS29, RPS7, SCN1A, SCN2A, SLC1A3, SLC2A1, SLC6A19, SMAD4, SMARCB1, STAT4, STIM1, TET2, THPO, TLR4, TNF, TNFRSF1A,
TNXB, TREX1, TWIST1, TWNK, VHL

Link: http://compbio.charite.de/hpoweb/showterm?id=HP:0002076
